Organism: Homo sapiens
Source: Rat Genome Database disease ontology annotations
Evidence codes: EXP inferred from experiment; IAGP association of genotype and phenotype; ISS sequence or structural similarity

Genes annotated directly (2):
- ATP8A2 (ATPase phospholipid transporting 8A2): EXP from CTD; IAGP from ClinVar PMID:25741868; ISS from MouseDO
- VLDLR (very low density lipoprotein receptor): EXP from CTD; IAGP from ClinVar PMID:18043714; IAGP from ClinVar PMID:18414213; 1 more

Further genes annotated to more specific terms (2):
CA8, WDR81

Disease: cerebellar ataxia, impaired intellectual development, and dysequilibrium syndrome
A syndrome characterized by congenital onset of nonprogressive cerebellar ataxia, disturbed equilibrium, and mental retardation, associated with cerebellar hypoplasia.
Identifier: DOID:0050997
Synonyms: autosomal recessive cerebellar ataxia with mental retardation; autosomal recessive cerebellar hypoplasia with cerebral gyral simplification; CAMRQ; CAMRQ syndrome; cerebellar ataxia and mental retardation with or without quadrupedal locomotion; cerebellar ataxia, mental retardation, and disequilibrium syndrome
Parent terms: is a autosomal recessive cerebellar ataxia; is a intellectual disability; is a syndrome
Child terms with annotated genes: cerebellar ataxia, impaired intellectual development, and dysequilibrium syndrome 1 (1); cerebellar ataxia, impaired intellectual development, and dysequilibrium syndrome 2 (1); autosomal recessive spinocerebellar ataxia 34 (1); cerebellar ataxia, impaired intellectual development, and dysequilibrium syndrome 4 (1)
